Curated Gene Ontology annotations of one organism
Evidence codes: ISS sequence or structural similarity

L-gulonolactone oxidase activity (molecular function, GO:0050105)
- GULO (L-gulonolactone oxidase): enables, ISS

flavin adenine dinucleotide binding (molecular function, GO:0050660)
- GULO: enables, ISS

zinc ion binding (molecular function, GO:0008270)
- TIMP3 (Metalloproteinase inhibitor 3): enables, ISS

L-ascorbic acid biosynthetic process (biological process, GO:0019853)
- GULO: involved in, ISS

Organism: Scyliorhinus torazame
